Organism: Homo sapiens
Source: singleCellBase
Tissue: Biliary

Markers, PMID 32663198 (1):
CD14

Cell type: Monocytes, Biliary
Papers: Targeting tumor-associated macrophages and granulocytic myeloid-derived suppressor cells augments PD-1 blockade in cholangiocarcinoma
